# autosomal recessive spinocerebellar ataxia 12

Organism: Caenorhabditis elegans
Source: Alliance of Genome Resources disease annotations
Evidence codes: IEA electronic annotation

An autosomal recessive cerebellar ataxia that is characterized by onset of generalized seizures in infancy, delayed psychomotor development with mental retardation, and cerebellar ataxia and that has material basis in homozygous mutation in the WWOX gene on chromosome 16q23.

Associated genes (6):
- DC2.5 (DeHydrogenases, Short chain): implicated via orthology, IEA based on WWOX (Hsa), Wwox (Mmu)
- dhs-7 (NAD(P)-binding protein): implicated via orthology, IEA based on WWOX (Hsa), Wwox (Mmu)
- dhs-8 (SDR family NAD(P)-dependent oxidoreductase): implicated via orthology, IEA based on WWOX (Hsa), Wwox (Mmu)
- E04F6.15 (DeHydrogenases, Short chain): implicated via orthology, IEA based on WWOX (Hsa), Wwox (Mmu)
- F32A5.8 (DeHydrogenases, Short chain): implicated via orthology, IEA based on WWOX (Hsa), Wwox (Mmu)
- K10H10.6 (Ketoreductase domain-containing protein): implicated via orthology, IEA based on WWOX (Hsa), Wwox (Mmu)

Identifier: DOID:0080060
Synonyms: SCAR12; spinocerebellar ataxia with mental retardation and epilepsy
Parent terms: is a autosomal recessive cerebellar ataxia; is a intellectual disability; is a epilepsy
